Organism: Homo sapiens
Source: Harmonizome dataset GO Biological Process Annotations
Set type: biological process
Association: gene-biological process associations from curated gene annotations
Measurement: association by literature curation

Genes (9):
HRH2, GNA11, DRD2, DRD1, NHERF1, GNAQ, DRD5, GNA15, GNA14

Set: phospholipase c-activating dopamine receptor signaling pathway
The series of molecular signals generated as a consequence of a dopamine receptor binding to its physiological ligand, where the pathway proceeds with activation of phospholipase C (PLC) and a subsequent release of inositol trisphosphate (IP3) and diacylglycerol (DAG). (Gene Ontology, GO_0060158)
Link: http://amigo.geneontology.org/amigo/term/GO:0060158
